Aplasia/hypoplasia of the uterus
Homo sapiens, Human Phenotype Ontology gene annotations

Absence or developmental hypoplasia of the uterus.

Identifier: HP:0008684
Synonyms: Absent/small uterus; Absent/underdeveloped uterus
Parent terms: is a Abnormality of the uterus
Child terms with annotated genes: Hypoplasia of the uterus (56); Aplasia of the uterus (23)

Genes with this phenotype in their diseases (15):
- BMP15 (bone morphogenetic protein 15): 46,XX gonadal dysgenesis (ORPHA:243, frequent)
- BNC1 (basonuclin zinc finger protein 1): 46,XX gonadal dysgenesis (ORPHA:243, frequent)
- FIGLA (folliculogenesis specific bHLH transcription factor): 46,XX gonadal dysgenesis (ORPHA:243, frequent)
- FSHR (follicle stimulating hormone receptor): 46,XX gonadal dysgenesis (ORPHA:243, frequent)
- GLI3 (GLI family zinc finger 3): Pallister-Hall syndrome (ORPHA:672, very rare)
- HNF1B (HNF1 homeobox B): Mayer-Rokitansky-Küster-Hauser syndrome type 2 (ORPHA:2578, very frequent)
- MRPS22 (mitochondrial ribosomal protein S22): 46,XX gonadal dysgenesis (ORPHA:243, frequent)
- MSH4 (mutS homolog 4): 46,XX gonadal dysgenesis (ORPHA:243, frequent)
- NR5A1 (nuclear receptor subfamily 5 group A member 1): 46,XX gonadal dysgenesis (ORPHA:243, frequent)
- NUP107 (nucleoporin 107): 46,XX gonadal dysgenesis (ORPHA:243, frequent)
- POLR3H (RNA polymerase III subunit H): 46,XX gonadal dysgenesis (ORPHA:243, frequent)
- PSMC3IP (PSMC3 interacting protein): 46,XX gonadal dysgenesis (ORPHA:243, frequent)
- SPIDR (scaffold protein involved in DNA repair): 46,XX gonadal dysgenesis (ORPHA:243, frequent)
- WNT4 (Wnt family member 4): Mayer-Rokitansky-Küster-Hauser syndrome type 2 (ORPHA:2578, very frequent)
- ZSWIM7 (zinc finger SWIM-type containing 7): 46,XX gonadal dysgenesis (ORPHA:243, frequent)

Further genes annotated to more specific terms (69):
ADH5 AR ARID1B B3GLCT BMPR1B C14orf39 CHD7 CLPP COX7B CPLX1 CTBP1 CYB5A CYP11A1 CYP11B1 CYP17A1 DCAF17 DHH DHX37 DONSON DUSP6 EMX2 ERAL1 ESR1 FANCL FGF17
FGF8 FGFR1 FGFRL1 FOXL2 GATA3 GNRH1 GNRHR HCCS HOXA13 HS6ST1 IRF6 KIF14 KISS1 KISS1R LARS2 LETM1 MSH5 MYRF NDUFB11 NELFA NHLH2 NIN NSD2 NSMF PIGG
POR PPP2R1A PPP2R3C PROK2 PROKR2 RBM8A SOHLH1 SOX11 SOX9 SPRY4 STRA6 TAC3 TACR3 TOE1 TP63 TXNDC15 WDR11 WHCR WNT7A
